# JIMT-1

Organism: Homo sapiens
Source: Enrichr library DepMap CRISPR GeneDependency CellLines 2023
Set type: genes whose CRISPR knockout reduces the fitness of a cancer cell line
Resource: https://depmap.org/

Genes (456):
ALG10B ATIC TBC1D20 FAF2 BRAT1 GUCA2A SAP130 TPRKB VEZF1 CACNB3 TEAD1 YEATS2 RARS2 MPRIP CAMLG XPO7 USE1 MRPL50 HNRNPA1L2 RNF123 RPRD1B NFRKB CDC42SE1 SPRR1B PARVA
LEMD2 UQCRB MMGT1 RTRAF TKT C9orf78 ZZZ3 YIPF5 PTTG1 DHX35 H3-3B RNASEH2A GET1 ANKRD49 STEAP3 KEAP1 ALDOC ATG9A SNRNP48 SPTSSA HIKESHI ANKRD11 NR2C2AP SNRPD3 FCGR1A
PI4KB TOR2A MRPL12 ADAT3 RABGEF1 MRPL46 POM121 RPS10 C19orf25 CNN2 EMC6 CXXC1 NFKBIE COIL ORC3 CHTOP MRPS18C PGP HNRNPA1 TRMT61A PPCS FARS2 POLR1G RAB10 ZC3H13
MRPL22 MRPL15 COASY COX5B MON1A CCDC51 MRPS26 C10orf95 PEX13 MRE11 FANCM POTEH PPP2R2A RPL13A COA5 MRPL54 MRPL9 EMC1 RFFL RB1CC1 TRMT10C TFG GATA3 NUP58 DPH1
WWTR1 CIRSR TRAPPC2L GATB MRPL17 PEX26 METTL15 TADA2A CHCHD5 MRPS18B NSMCE1 MRPL3 GOLT1B TSEN34 ABRAXAS1 HSF1 MRPS7 PIK3CA VPS54 NDE1 ATXN10 ZNF143 TMEM167A BET1 AMBRA1
AARS2 GPI DROSHA NDUFB1 CAD SCAF4 MED10 CEPT1 CTNNA1 COX6B1 PITRM1 MRPL47 DNAJA1 RNASEK SLC31A1 PRCC LCE1B BRCA1 VPS52 RPL6 QRSL1 RPL23A RNASEH2C GOSR1 MRPL23
EARS2 LIAS SUZ12 GADD45GIP1 NPEPPS MICOS10 DICER1 INTS4 ZNF468 PNKP KATNB1 EFR3A ANAPC13 RPL15 ACACA MRPS25 COG7 BCS1L CYB5B COG2 RPL35A RAB3GAP2 BAP1 HUS1 KRAS
DRAP1 LGALS9 SGO2 LCE1F RPRD2 RHOT1 ELOF1 CFDP1 PNISR RPSA CENPO TEFM SCG5 DHODH HNRNPA2B1 MRPL28 FBXO11 PPCDC EIF1AY MRPL48 LCMT1 TIMM8A FAM25A FOSL1 TRIR
COG4 TBC1D28 LIN7C GAB1 STK40 MRPL51 SREBF1 TMEM41B EAF1 RTTN MRPS17 LRRC37A3 TAF13 MPHOSPH6 WAC ZNF85 BMAL1 PEX6 NDUFA13 SCYL1 SOWAHC USP18 SLC2A1 CASC3 GOLGA8R
PKN2 TXNRD1 ZFX SNRPA DNLZ PDCL3 UMPS MRPS15 MED19 NARS2 NKTR CNOT9 TNPO1 NUP35 GFM1 RPL36A BLTP2 RNF40 RRN3 SCAF1 CHD8 KMT2D SFTA2 PRPF39 AQP7
JMJD6 SDHB SSBP1 VPS4A LGALS9B DPY30 ZNF236 LRRC37B EIF5B WAPL RAB18 TUBD1 TAPT1 DNAJB12 HSP90AB1 PRDM10 MRPS28 RPIA KCTD10 MTHFD1 DLD TECR ZFC3H1 GPR137 DCPS
ADSS2 RPL21 NSMCE2 SLC25A38 PTBP1 PXN MEAF6 CCDC12 EEF1A1 GART PEX1 PEX12 VPS16 UBE2G2 CIAO2A PAPOLA IST1 TAFAZZIN MRPL11 C1D GON4L BRAP SPAG5 YWHAZ ITPA
MRPL20 STIP1 ARPC2 EIF5AL1 MRPS2 PPY RBM12 LENG1 GOLGA6D MRPS6 UBE2V1 NSUN4 COG6 KLF17 PTCD1 EGFR WDR70 MBTPS2 GMNN MRPL19 TWNK RPUSD4 XPR1 CENPP MRPL42
LARS2 DPH2 ZNHIT1 ZNF217 GOT2 GTF3C6 POLE4 ALDH18A1 NUTM2A WDR36 MXRA7 C18ORF21 CYC1 GLMN UBB LCE2C CDCA3 GCN1 PGM3 ARID4B ASNS WBP4 UTP14A PRB2 TUFM
SP1 AAAS MRPL16 KRT8 GGTLC1 TRAPPC13 WDR73 HARS2 PRORP RCC1L RFC1 THRAP3 CWC25 SMG1 UCHL5 POLE3 MRPL14 ARMH3 COP1 SDHAF2 RCOR1 MRPL24 TBL1XR1 UNC50 NSMCE4A
TAF5L FPGS CTAGE9 MRPL2 PEX5 YME1L1 HEXIM1 VPS45 RFK MATR3 RAB6A NACA2 MRPL44 KDM8 HEMK2 MRPL40 RPS2 C1QBP ASPM VPS53 MRGPRX3 PRRC2A TACC3 RGP1 NUP188
FCHO2 REV3L IER3IP1 MRPL18 RPL7L1 HNRNPF DDX28 MALL PCYT2 EMC4 HEATR3 CHTF8 SMARCD1 HSD17B4 PMVK TLN1 PEX10 TMX2 SPATA31A7 KRTAP21-1 CD2BP2 DET1 PFAS SUMO2 MRPS27
PTAR1 COG5 GPATCH1 GET4 AGAP9 CAND1 TRUB2 PEX2 DLGAP5 COX6C PPIH H2BC3 UBE2S RGPD4 ENO1 ACOX1 KGD4 ZNF706 PPP6C PPP6R3 HSPA13 WARS2 DCTN1 ZNF91 CCDC144A
H2AC7 DLST NAMPT STARD7 DDA1 RHOA
